Disease: Temtamy syndrome
Species: Homo sapiens
Database: Alliance of Genome Resources disease annotations
Description: A syndrome characterized by variable craniofacial dysmorphism, ocular coloboma, seizures, and brain abnormalities including partial or complete absence of the corpus callosum that has material basis in [zygosity of] mutation in the C12ORF57 gene on chromosome 12p13.31.
Identifier: DOID:0111621
Synonyms: C12ORF57-RELATED CONDITION; craniofacial dysmorphism-coloboma-corpus callosum agenesis syndrome; Craniofacial dysmorphism with ocular coloboma absent corpus callosum and aortic dilatation; Dysmorphism, corpus callosum agenesis and colobomas; mental retardation with or without craniofacial dysmorphism, ocular coloboma, or abnormal corpus callosum; Temtamy-Shalash syndrome
Parent terms: is a autosomal recessive disease; is a coloboma; is a syndrome; is a Agenesis of Corpus Callosum; is a Craniofacial Abnormalities
Evidence codes: IAGP association of genotype and phenotype

Associated genes (1):
- C12orf57 (chromosome 12 open reading frame 57): implicated, IAGP
